# Abnormal Digestive System Physiology MP:0001663

Organism: Mus musculus
Source: Enrichr library MGI Mammalian Phenotype Level 4 2024
Set type: genes associated with a phenotype
Resource: http://www.informatics.jax.org/

Genes (56):
A4gnt, Apoe, Ca2, Ca9, Cav1, Cckbr, Ccnd1, Cd44, Cftr, Chrm3, Clec7a, Col2a1, Ephb2, Fgf9, Fut2, Gast, Ghsr, Gkn2, Glp2r, Gnai2, Il6st, Jam3, Kcne1, Kcne3, Kcnma1,
Kcnn4, Khdrbs2, Kit, Lep, Lepr, Mir205, Mir29a, Muc2, Nlrp3, Npr2, Retnlb, Runx3, Scnn1b, Slc12a2, Slc22a1, Slc26a1, Slc26a3, Slc26a6, Slc26a7, Slc4a9, Slc6a4, Slc9a3, Sox10, Sox2, Spdef,
Spry2, Stard10, Stk11, Tff2, Trim31, Tsix
